# endonucleolytic cleavage in 5'-ETS of tricistronic rRNA transcript (SSU-rRNA, 5.8S rRNA, LSU-rRNA)

Organism: Xenopus tropicalis
Source: Gene Ontology annotations
Aspect: biological process
Evidence codes: IBA biological aspect of ancestor

Endonucleolytic cleavage within the 5'-External Transcribed Spacer (ETS) of a tricistronic rRNA transcript that contains the Small Subunit (SSU) rRNA, the 5.8S rRNA, and the Large Subunit (LSU) rRNA in that order from 5' to 3' along the primary transcript. Endonucleolytic cleavage within the 5'-ETS of the pre-RNA is conserved as one of the early steps of rRNA processing in all eukaryotes, but the specific position of cleavage is variable.

Genes annotated directly: involved in, IBA (9):
abt1 LOC100488585 LOC101733645 LOC116406508 LOC116408633 LOC116408634 nop9 rcl1 tbl3

Identifier: GO:0000480
Parent terms: is a endonucleolytic cleavage of tricistronic rRNA transcript (SSU-rRNA, 5.8S rRNA, LSU-rRNA); part of maturation of SSU-rRNA from tricistronic rRNA transcript (SSU-rRNA, 5.8S rRNA, LSU-rRNA)
